Disease: Late-Onset Carnitine Palmitoyltransferase II Deficiency
Species: Rattus norvegicus
Database: Rat Genome Database disease ontology annotations
Identifier: DOID:9007623
Synonyms: Carnitine Palmitoyltransferase II Deficiency, Adult-Onset; Carnitine Palmitoyltransferase II Deficiency, Myopathic; CARNITINE PALMITOYL TRANSFERASE II DEFICIENCY, MYOPATHIC FORM; CARNITINE PALMITOYLTRANSFERASE II DEFICIENCY, MYOPATHIC, STRESS-INDUCED; late-onset CPT2 deficiency; myopathic CPT II deficiency
Parent terms: is a carnitine palmitoyltransferase II deficiency; is a muscular disease; is a mitochondrial metabolism disease
Evidence codes: ISO sequence orthology

Genes annotated directly (1):
- Cpt2 (carnitine palmitoyltransferase 2): ISO from CTD; ISO from OMIM; ISO from ClinVar PMID:10090476
